PAOX (Homo sapiens): relations recorded in curated interaction databases

PAOX interacts with APEX1 (BioGRID) [PMID 28986522]; DDX39A (BioGRID) [PMID 32393512]; PEX5 (BioGRID) [PMID 20178365].